Disease: Tay-Sachs Disease
Species: Homo sapiens
Database: DisGeNET, all sources
UMLS: C0039373
Class: Disease or Syndrome

Score 0.3 or more (2):
HEXA, GM2A

Score 0.1 to 0.3 (1):
- OGA (O-GlcNAcase)

Score below 0.1, mostly text-mined (23):
- HEXB (hexosaminidase subunit beta)
- HHEX (hematopoietically expressed homeobox)
- FCGRT (Fc gamma receptor and transporter)
- NEU3 (neuraminidase 3)
- HEXD (hexosaminidase D)
- ARSA (arylsulfatase A)
- ASPA (aspartoacylase)
- CSF2 (colony stimulating factor 2)
- FBN1 (fibrillin 1)
- GBA1 (glucosylceramidase beta 1)
- GJB2 (gap junction protein beta 2)
- GLB1 (galactosidase beta 1)
- GRN (granulin precursor)
- IGFALS (insulin like growth factor binding protein acid labile subunit)
- LAMP1 (lysosome associated membrane protein 1)
- LAMC2 (laminin subunit gamma 2)
- NPTX1 (neuronal pentraxin 1)
- POU5F1 (POU class 5 homeobox 1)
- SOD1 (superoxide dismutase 1)
- UBR5 (ubiquitin protein ligase E3 component n-recognin 5)
- SEMA6A (semaphorin 6A)
- POU5F1P3 (POU class 5 homeobox 1 pseudogene 3)
- POU5F1P4 (POU class 5 homeobox 1 pseudogene 4)
